# nephropathy

Organism: Homo sapiens
Source: Enrichr library OMIM Expanded
Set type: genes associated with a disease
Resource: http://www.omim.org/downloads

Genes (87):
ADCY1, ADCY2, ADCY5, ADORA2A, ADRB2, AHR, AIP, AKAP13, APC, ARHGEF4, ARNT, AXIN2, BUB1, CAV1, CAV3, CCND1, CDK1, CDX2, CEBPA, CGA, COL4A1, CREB1, CREBBP, CRHR1, CSNK2A1,
CSNK2A2, CTBP1, CTNNB1, CXCR2, DRD1, DRD2, EGFR, EP300, FOS, FUS, GIPC1, GNAI2, GNAQ, GNAS, GTF2B, HDAC2, HMGA2, HNF1A, HNF1B, HNF4A, HNP1, HSP90AA1, IGAN1, IGF1R, IQGAP1,
JAK1, JAK2, KPNA2, LHB, LHCGR, MEN1, NCOR2, NEDE, NFKB1, NHERF1, NR2F1, OPRD1, PIGR, PIK3R1, PLAG1, POU2F1, PPARA, PPP2CA, PRKACA, PTGIR, PTK2, PTPN13, PTPRK, PTPRU, RELA,
RFH1, RGS18, SELE, SELL, SMAD1, STAT3, TFAP2A, THRA, TSHB, TSHR, UMOD, VIPR1
